# Dilated cardiomyopathy

Organism: Mus musculus
Source: miEAA, KEGG mature

microRNAs (166):
mmu-miR-214-3p, mmu-miR-34b-5p, mmu-miR-320-3p, mmu-miR-466l-5p, mmu-miR-133a-3p, mmu-miR-148a-3p, mmu-let-7b-5p, mmu-miR-181c-5p, mmu-miR-410-3p, mmu-miR-2136, mmu-miR-590-3p, mmu-miR-466m-5p, mmu-miR-124-3p, mmu-miR-466d-5p, mmu-miR-5098, mmu-miR-1930-5p, mmu-miR-29a-3p, mmu-miR-3097-3p, mmu-miR-298-5p, mmu-miR-18a-5p, mmu-miR-346-5p, mmu-miR-337-3p, mmu-miR-152-3p, mmu-miR-425-5p, mmu-miR-329-3p,
mmu-miR-5104, mmu-miR-5120, mmu-miR-1892, mmu-miR-1192, mmu-miR-362-3p, mmu-miR-351-5p, mmu-miR-669f-3p, mmu-miR-26a-5p, mmu-miR-1906, mmu-miR-466n-3p, mmu-miR-677-5p, mmu-miR-466i-3p, mmu-miR-1968-5p, mmu-miR-363-5p, mmu-miR-1902, mmu-miR-16-5p, mmu-miR-3090-5p, mmu-miR-5101, mmu-miR-758-3p, mmu-miR-466a-3p, mmu-miR-15a-5p, mmu-miR-669a-5p, mmu-miR-802-5p, mmu-miR-883b-5p, mmu-miR-666-3p,
mmu-miR-195a-5p, mmu-miR-669p-5p, mmu-miR-218-5p, mmu-miR-1960, mmu-miR-3097-5p, mmu-miR-3074-2-3p, mmu-miR-205-5p, mmu-miR-199a-5p, mmu-miR-3078-5p, mmu-miR-141-3p, mmu-miR-338-5p, mmu-miR-466n-5p, mmu-miR-664-3p, mmu-miR-29b-3p, mmu-miR-467g, mmu-miR-30e-5p, mmu-miR-1a-3p, mmu-miR-1306-5p, mmu-miR-466e-3p, mmu-miR-3065-5p, mmu-miR-683, mmu-miR-210-3p, mmu-miR-324-3p, mmu-miR-126a-3p, mmu-miR-669m-5p,
mmu-miR-188-5p, mmu-miR-9-5p, mmu-miR-1894-5p, mmu-miR-129-5p, mmu-miR-296-3p, mmu-miR-511-5p, mmu-miR-1907, mmu-miR-23a-3p, mmu-miR-712-5p, mmu-miR-7b-5p, mmu-miR-212-5p, mmu-miR-8103, mmu-miR-207, mmu-miR-344e-3p, mmu-miR-494-3p, mmu-miR-495-3p, mmu-miR-5107-5p, mmu-miR-19b-3p, mmu-miR-200a-3p, mmu-miR-466h-5p, mmu-miR-686, mmu-miR-669g, mmu-miR-466k, mmu-miR-467f, mmu-miR-136-5p,
mmu-miR-466i-5p, mmu-miR-497a-5p, mmu-miR-130b-3p, mmu-miR-187-3p, mmu-miR-466j, mmu-miR-709, mmu-miR-31-5p, mmu-miR-181d-5p, mmu-miR-761, mmu-miR-125b-5p, mmu-miR-3085-3p, mmu-miR-3098-3p, mmu-miR-764-5p, mmu-miR-1954, mmu-miR-145a-5p, mmu-miR-409-5p, mmu-miR-706, mmu-miR-15b-5p, mmu-miR-301b-3p, mmu-miR-742-3p, mmu-miR-322-5p, mmu-miR-29b-2-5p, mmu-miR-3473a, mmu-miR-223-3p, mmu-miR-190a-5p,
mmu-miR-669c-3p, mmu-miR-23b-3p, mmu-miR-149-5p, mmu-miR-181b-5p, mmu-miR-882, mmu-miR-466d-3p, mmu-miR-203-3p, mmu-miR-3064-5p, mmu-miR-669m-3p, mmu-miR-3108-5p, mmu-miR-344d-3p, mmu-miR-185-5p, mmu-miR-142a-3p, mmu-miR-343, mmu-let-7e-5p, mmu-miR-384-3p, mmu-miR-1190, mmu-miR-883a-5p, mmu-miR-466q, mmu-miR-182-5p, mmu-miR-148b-3p, mmu-miR-17-5p, mmu-miR-717, mmu-miR-153-3p, mmu-miR-362-5p,
mmu-miR-669f-5p, mmu-miR-466f, mmu-miR-1943-5p, mmu-miR-340-5p, mmu-miR-24-3p, mmu-miR-3071-5p, mmu-miR-346-3p, mmu-miR-1942, mmu-miR-181a-5p, mmu-miR-335-3p, mmu-miR-297b-3p, mmu-miR-34a-5p, mmu-miR-669l-5p, mmu-miR-501-5p, mmu-miR-19a-3p, mmu-miR-466f-3p
